GO term: mitochondrial prohibitin complex
Species: Homo sapiens
Database: Gene Ontology annotations
Description: A complex composed of two proteins, prohibitin 1 and prohibitin 2 (PHB1/PHB-1 and PHB2/PHB-2) that is highly conserved amongst eukaryotes and associated with the inner mitochondrial membrane. The mitochondrial prohibitin complex is a macromolecular supercomplex composed of repeating heterodimeric subunits of PHB1 and PHB2. The mitochondrial prohibitin complex plays a role in a number of biological processes, including mitochondrial biogenesis and function, development, replicative senescence, and cell death.
Identifier: GO:0035632
Synonyms: mitochondrial inner membrane prohibitin complex
Parent terms: is a inner mitochondrial membrane protein complex
Aspect: cellular component
Evidence codes: IDA direct assay; IEA electronic annotation; IPI physical interaction

Genes annotated directly (2):
- PHB1 (prohibitin 1): part of, IPI PMID:20959514; IDA PMID:31522117; IEA
- PHB2 (prohibitin 2): part of, IPI PMID:20959514; IDA PMID:31522117; IEA
